# MIG2 (Mig2p)

Organism: Saccharomyces cerevisiae
Source: TFLink, small-scale evidence

Targets (12):
- APC4 (anaphase promoting complex subunit 4): northern blot [Yeastract]; PMID 24170807, 15514051
- APC9 (anaphase promoting complex subunit 9): northern blot [Yeastract]; PMID 24170807, 15514051
- CSR2 (Csr2p): tag visualisation by enzyme assay [Yeastract]; PMID 28468835, 24170807
- ENA1 (Na(+)/Li(+)-exporting P-type ATPase ENA1): tag visualisation by enzyme assay [Yeastract]; PMID 24170807, 17023428, 9858577
- GAL1 (galactokinase): chromatin immunoprecipitation assay,electrophoretic mobility shift assay,northern blot [Yeastract]; PMID 11281938, 8756637, 21323640, 24170807
- GAL10 (bifunctional UDP-glucose 4-epimerase/aldose 1-epimerase): northern blot [Yeastract]; PMID 11281938, 24170807
- GUT1 (glycerol kinase): array technology/partial DNA sequence identification by hybridization,tag visualisation by enzyme assay [Yeastract]; PMID 24170807, 10536147, 19087243
- HXT2 (hexose transporter HXT2): array technology/partial DNA sequence identification by hybridization,enzymatic study [Yeastract]; PMID 16878332, 20385592, 19087243, 8756637, 24170807
- HXT4 (hexose transporter HXT4): array technology/partial DNA sequence identification by hybridization,reverse transcription pcr [Yeastract]; PMID 20810924, 24170807, 19087243
- MIG1 (transcription factor MIG1): tag visualisation by enzyme assay [Yeastract]; PMID 9832517, 24170807
- PHO89 (Pho89p): array technology/partial DNA sequence identification by hybridization,tag visualisation by enzyme assay [Yeastract]; PMID 19087243, 20385592, 24170807, 25266663
- SUC2 (beta-fructofuranosidase SUC2): array technology/partial DNA sequence identification by hybridization,chromatin immunoprecipitation assay,enzymatic study,northern blot [Yeastract]; PMID 16878332, 15514051, 11281938, 26865637, 8756637, 24170807
